Organism: Mus musculus
Source: Alliance of Genome Resources disease annotations
Evidence codes: IEA electronic annotation

Associated genes (1):
- Pon1 (paraoxonase 1): implicated via orthology, IEA based on PON1 (Hsa)

Disease: capillary leak syndrome
A capillary disease characterized by hypotension, hypoalbuminemia, and hemoconcentration resulting from fluid and protein leakage out of capillaries into surrounding tissues.
Identifier: DOID:14400
Synonyms: capillary leak syndromes; Clarkson disease; clinical capillary leak syndrome; systemic capillary leak syndrome
Parent terms: is a capillary disease; is a syndrome
